Relations of Homo sapiens CPE in MSigDB transcription factor motif sets, through Pathway Commons

CPE has its expression controlled by TAL1; TCF3; TCF4.